vascular endothelial growth factor signaling pathway
Bos taurus, Gene Ontology annotations

The series of molecular signals initiated by vascular endothelial growth factor (VEGF) binding its receptor on the surface of the target cell, and ending with the regulation of a downstream cellular process, e.g. transcription.

Identifier: GO:0038084
Synonyms: vascular endothelial growth factor signalling pathway; VEGF signaling; VEGF-activated signaling pathway
Parent terms: is a cell surface receptor protein tyrosine kinase signaling pathway; part of cellular response to vascular endothelial growth factor stimulus
Child terms with annotated genes: VEGF-activated platelet-derived growth factor receptor signaling pathway (1); VEGF-activated neuropilin signaling pathway (1)
Aspect: biological process
Evidence codes: IBA biological aspect of ancestor; IEA electronic annotation

Genes annotated directly (3):
- PGF (placental growth factor): involved in, IBA
- VEGFA (vascular endothelial growth factor A): involved in, IBA
- VEGFB (vascular endothelial growth factor B): involved in, IBA

Genes annotated directly: involved in, IEA (10):
FLT1, FLT4, FOXC1, KDR, NRP1, NRP2, NUS1, PIK3CA, PIK3CD, RELA

Further genes annotated to more specific terms (1):
- PDGFRB (platelet derived growth factor receptor beta)
